# hsa-mir-8072

Organism: Homo sapiens
Source: miEAA, NPInter mature

microRNAs (9):
- hsa-miR-145-3p
- hsa-miR-190a-5p
- hsa-miR-190b-5p
- hsa-miR-369-3p
- hsa-miR-409-5p
- hsa-miR-4458
- hsa-miR-4500
- hsa-miR-5195-3p
- hsa-miR-6893-3p
